Relations of Homo sapiens MYH15 in curated interaction databases, through Pathway Commons

MYH15 interacts with ACTN1 (BioGRID) [PMID 26344197]; ACTN3 (BioGRID) [PMID 26344197]; ACTN4 (BioGRID) [PMID 26344197]; ATP2B2 (BioGRID) [PMID 26344197]; CDK3 (BioGRID) [PMID 36736316]; FLOT1 (IntAct/BioGRID) [PMID 30021884]; FTL (BioGRID) [PMID 33961781]; H2AZ1 (IntAct/BioGRID) [PMID 30021884]; KDF1 (BioGRID) [PMID 32239614]; MYC (BioGRID) [PMID 35013218]; MYL12B (BioGRID) [PMID 33961781]; PDIA4 (IntAct/BioGRID) [PMID 30021884]; RRBP1 (IntAct/BioGRID) [PMID 30021884]; STK3 (BioGRID) [PMID 36736316]; STK4 (BioGRID) [PMID 36736316].